Organism: Caenorhabditis elegans
Source: Gene Ontology annotations
Aspect: biological process
Evidence codes: IBA biological aspect of ancestor; IDA direct assay; IEA electronic annotation

Genes annotated directly (2):
- ndx-9 (NAD(+) diphosphatase;NAD-capped RNA hydrolase ndx-9): involved in, IBA
- tir-1 (ADP-ribosyl cyclase/cyclic ADP-ribose hydrolase;NAD(+) hydrolase tir-1;Sterile alpha and TIR motif-containing protein 1): involved in, IDA PMID:27671644; IDA PMID:31439792; IDA PMID:34184985; IBA; 1 more

GO term: NAD+ catabolic process
The chemical reactions and pathways resulting in the breakdown of nicotinamide adenine dinucleotide (NAD+), a coenzyme that interconverts with its reduced form, NADH, in many redox and catabolic reactions.
Identifier: GO:0019677
Synonyms: NAD (oxidized) catabolic process; NAD (oxidized) catabolism; NAD (reduced) catabolic process; NAD (reduced) catabolism; NAD breakdown; NAD catabolic process
Parent terms: is a purine nucleotide catabolic process; is a pyridine nucleotide catabolic process; is a NAD+ metabolic process
